Aicardi-Goutieres syndrome
Mus musculus, Rat Genome Database disease ontology annotations

A syndrome that is a genetically heterogeneous encephalopathy characterized in its most severe form by cerebral atrophy, leukodystrophy, intracranial calcifications, chronic cerebrospinal fluid lymphocytosis, increased CSF alpha-interferon, and negative serologic investigations for common prenatal infections.

Identifier: DOID:0050629
Synonyms: AGS; Cree encephalitis; encephalopathy with basal ganglia calcification; familial infantile encephalopathy with intracranial calcification and chronic cerebrospinal fluid lymphocytosis; pseudotoxoplasmosis syndrome
Parent terms: is a autosomal genetic disease; is a basal ganglia calcification; is a syndrome; is a autoimmune disease of the nervous system; is a Nervous System Malformations
Child terms with annotated genes: Aicardi-Goutieres syndrome 1 (4); Aicardi-Goutieres syndrome 2 (1); Aicardi-Goutieres syndrome 3 (1); Aicardi-Goutieres syndrome 4 (1); Aicardi-Goutieres syndrome 5 (1); Aicardi-Goutieres syndrome 6 (1); Aicardi-Goutieres syndrome 7 (1); Aicardi-Goutieres syndrome 8 (1)
Evidence codes: IAGP association of genotype and phenotype; ISO sequence orthology

Genes annotated directly (8):
- Adar (adenosine deaminase, RNA-specific): IAGP from MouseDO; ISO from CTD PMID:23001123; ISO PMID:23001123
- Rnaseh2c (ribonuclease H2, subunit C): ISO from ClinVar PMID:17846997
- Samhd1 (SAM domain and HD domain, 1): ISO from ClinVar PMID:16199547; ISO from CTD PMID:23364794
- Rnaseh2b (ribonuclease H2, subunit B): ISO from CTD; ISO from ClinVar PMID:16199547
- Trex1 (three prime repair exonuclease 1): IAGP from MouseDO; ISO from CTD PMID:16845398
- Ifih1 (interferon induced with helicase C domain 1): ISO from CTD PMID:24686847; ISO from ClinVar PMID:25741868
- Usp18 (ubiquitin specific peptidase 18): ISO from CTD
- Rnaseh2a (ribonuclease H2, large subunit): ISO from ClinVar PMID:17846997

Further genes annotated to more specific terms (3):
Dok7 Gm53191 Lsm11
